Kinase: SRPK2 (SRSF protein kinase 2)
Species: Homo sapiens
Database: KEA3, STRING.bind library
Content: physical partners from STRING

Interacting proteins (49):
- ACIN1 (apoptotic chromatin condensation inducer 1)
- ALMS1 (ALMS1 centrosome and basal body associated protein)
- BCLAF1 (BCL2 associated transcription factor 1)
- C1orf35 (chromosome 1 open reading frame 35)
- CLASRP (CLK4 associating serine/arginine rich protein)
- DDX21 (DExD-box helicase 21)
- DDX39A (DExD-box helicase 39A)
- DDX39B (DExD-box helicase 39B)
- DDX46 (DEAD-box helicase 46)
- DDX50 (DExD-box helicase 50)
- DROSHA (drosha ribonuclease III)
- EIF4A3 (eukaryotic translation initiation factor 4A3)
- FOXK1 (forkhead box K1)
- FOXK2 (forkhead box K2)
- HNRNPC (heterogeneous nuclear ribonucleoprotein C)
- HNRNPCL1 (heterogeneous nuclear ribonucleoprotein C like 1)
- HNRNPM (heterogeneous nuclear ribonucleoprotein M)
- LBX1 (ladybird homeobox 1)
- LUC7L (LUC7 like)
- LUC7L2 (LUC7 like 2, pre-mRNA splicing factor)
- LUC7L3 (LUC7 like 3 pre-mRNA splicing factor)
- MAGOH (mago homolog, exon junction complex subunit)
- NOP2 (NOP2 nucleolar protein)
- NSG1 (neuronal vesicle trafficking associated 1)
- NUDT21 (nudix hydrolase 21)
- PABPC1 (poly(A) binding protein cytoplasmic 1)
- PABPC4 (poly(A) binding protein cytoplasmic 4)
- PCBP1 (poly(rC) binding protein 1)
- PNN (pinin, desmosome associated protein)
- PRP4K (pre-mRNA processing factor kinase PRP4K)
- RBBP6 (RB binding protein 6, ubiquitin ligase)
- RBM39 (RNA binding motif protein 39)
- SNRNP70 (small nuclear ribonucleoprotein U1 subunit 70)
- SNRPA (small nuclear ribonucleoprotein polypeptide A)
- SNRPB (small nuclear ribonucleoprotein polypeptides B and B1)
- SNRPC (small nuclear ribonucleoprotein polypeptide C)
- SNRPD1 (small nuclear ribonucleoprotein D1 polypeptide)
- SON (SON DNA and RNA binding protein)
- SRRM1 (serine and arginine repetitive matrix 1)
- SRRM2 (serine/arginine repetitive matrix 2)
- SRSF2 (serine and arginine rich splicing factor 2)
- SRSF6 (serine and arginine rich splicing factor 6)
- SRSF7 (serine and arginine rich splicing factor 7)
- SRSF8 (serine and arginine rich splicing factor 8)
- THRAP3 (thyroid hormone receptor associated protein 3)
- TJP2 (tight junction protein 2)
- U2AF1 (U2 small nuclear RNA auxiliary factor 1)
- U2AF2 (U2 small nuclear RNA auxiliary factor 2)
- YTHDC1 (YTH N6-methyladenosine RNA binding protein C1)
